# Orc1 removal from chromatin

Organism: Homo sapiens
Source: miEAA, miRPathDB Reactome mature

microRNAs (18):
hsa-miR-454-3p, hsa-miR-100-5p, hsa-miR-99a-5p, hsa-miR-324-5p, hsa-miR-301a-3p, hsa-miR-4295, hsa-miR-6729-5p, hsa-miR-651-3p, hsa-miR-193b-3p, hsa-miR-3666, hsa-miR-186-5p, hsa-miR-92a-3p, hsa-miR-301b-3p, hsa-miR-4649-5p, hsa-miR-130a-3p, hsa-miR-331-3p, hsa-miR-615-3p, hsa-miR-653-5p
